Organism: Homo sapiens
Source: Harmonizome dataset GeneRIF Biological Term Annotations
Set type: biological term
Association: gene-biological term associations from literature-supported statements describing functions of genes
Measurement: association by literature curation

Genes (355):
MAP3K11, CXCL12, PRKCA, TMEM198, ZFYVE26, ELK1, NFKB1, PSEN1, FAF1, TOP2B, ACTR3, MCM2, PRKCB, CFL1, BTBD1, CYTH2, SAFB2, STAT1, EVPL, KSR2, GRIPAP1, MCM10, MAPK8IP3, AXL, NEAT1,
STXBP4, LIMD1, APBB1, ARHGAP8, LAMTOR3, RGS14, NUP133, AXIN1, HIF1A, GRK2, PPP1R3A, TJP1, OPTN, ARF6, NHERF2, NHERF1, PTK2, CNKSR1, RNGTT, MAP2K7, MEF2A, EDC4, PRPF40A, VPS35, MAP3K5,
EBNA1BP2, ARRB1, STRN, ELMO2, CTNNB1, FLNB, RNASE1, GEMIN5, CD9, MAP3K7, CHRM1, NALCN, NEK2, AKAP12, FOS, ADAP1, CHRM3, MDM2, SNCA, TRPC6, TANK, PPL, MAPT, COTL1, YWHAG,
BOLA3, ADRB1, TRAF6, MICAL1, AKAP8, SYNE1, CDH1, BANP, NBN, FUS, SH3PXD2B, TLR4, PAF1, ACTR2, PIP5KL1, AMOTL2, PEA15, RPTOR, APOBEC3G, BTBD2, SRF, TCF7L2, PLK1, MYD88, RPGR,
WASF1, COMMD1, AKAP10, PXN, BMP4, GABBR2, RALA, PDE6D, MAPK3, CHRNA4, PON1, TLR2, CHEK2, TPR, RGS19, SP1, HDAC3, PRG4, LRP5, SRC, FGFR2, APP, PIAS1, EP300, APOBEC3F,
STING1, GNAQ, MIR210, PKN1, ANXA2, EGFR, IKBKB, DAPK1, STAT3, DYRK2, SYVN1, AMER1, DCP2, AFF4, LARGE1, NEDD9, BRCA1, SEC16A, ALK, RXFP1, ATMIN, TRPC3, HOTAIR, NRDC, DISC1,
GLRX2, ETS2, FBN1, CSNK2A1, SQSTM1, SRPK1, XRCC1, PDK1, BRCC3, ALOX5, PRKCE, DAXX, SEL1L, ARRB2, TP73, F2RL2, CTTN, KDM1A, ATF2, RNASE3, KSR1, MAP2K4, EGLN1, MAT2B, PATJ,
DDB1, FLNA, AR, TP63, BDNF, CCND1, SHOC2, WDR83, APPL1, PLCB2, HUWE1, HSPA5, AKT1, AKAP6, PML, PIM1, WDR36, PTPA, LRP6, NLK, SHC1, SYNE2, BTRC, SMARCA4, CTNNAL1,
AICDA, GPHN, CXCR2, MPO, CLEC7A, SEPTIN2, TRPC1, PAK1, AP5B1, ERBB2, NHLRC1, PIP5K1C, GCKR, IRF8, MAPK10, FYB1, CD38, AGT, SYK, ITPR3, A2M, DDX3X, ZFYVE16, IFNB1, NPHS1,
STK3, IFNAR2, ISCU, TP53, AKAP13, PDCD6IP, LNX1, MAPKAP1, TTN, CAV1, KHDRBS1, VHL, IRS1, CDK1, KCNH2, DLG1, NFU1, TGM2, LSP1, ERLEC1, AKAP5, SPG11, UPF1, RPS3, DYRK1A,
MVP, MAPK8, F11R, TICAM2, AKAP8L, PHF21A, ANXA6, SLC9A1, NLRP10, TOP2A, AMOT, CC2D1A, TP53BP1, SAFB, MAP2K2, EZH2, MAPK8IP1, MTSS1, FBLN5, ITGB3, HNF1A, GIT1, CUL1, CCDC69, TNF,
SAV1, NOLC1, RACK1, RPF2, TRIM5, MET, RANBP9, IRF3, IKBKE, PPARG, UNC80, IQGAP1, RAF1, LAMTOR1, HNRNPU, PARP1, IAPP, SUZ12, PTPN21, SH3GLB1, CASP3, ITGA5, PKD2, MTOR, MEN1,
TGFB1I1, NOTCH1, WRAP53, TBK1, AMOTL1, TRIM21, EIF4G1, SHARPIN, PTEN, GCK, GAB1, VRK1, COASY, EPM2A, CRTC2, CSNK1E, NCSTN, VPS29, SIRPA, DCP1A, ERCC1, WASF2, MAPK1, NLRP3, HTT,
BMP2, CDC42, TERC, ERCC4, LIMK1, NCK1, FOXO4, SNRPE, SLC6A3, LORICRIN, DAB2IP, NUP107, PPA1, SKP1, FXN, RASSF1, RAB11FIP1, CIAPIN1, AURKA, PIN1, TNRC6A, MCC, KCNQ1, SCRIB, CAPN3,
FLT4, CNKSR3, DSG1, YAP1, RAPGEF3

Set: scaffold
